Organism: Homo sapiens
Source: ChEA3 tissue library, other lower GI
Content: genes co-expressed with the factor in samples of this tissue

Co-expressed genes (300):
YIPF4, RASEF, ZNF383, SLC35E3, CD200, DUSP28, ZNF506, IFT54, ZNF26, FBXL20, USP8, CFAP251, TMEM192, METTL21A, LARP1B, TRIM72, ZBTB25, NEK5, ZNF283, UPF2, ORC6, ZNF844, PGBD4, CACNA1A, EXPH5,
MTDH, ZNF713, ZNF556, CA5A, CNR2, AHI1, LRRC69, RASGRP3, FAM227A, TAF1D, ANKRD12, PHACTR4, CFAP221, FAM221A, LRRC57, C5AR2, ZNF8, RSPH3, LYRM7, ZNF793, ARID4B, MPV17L, ZNF70, LRTOMT, TMEM266,
AC073065.3, CFAP97D1, GDPGP1, NPFFR1, PNPT1, NEMF, GOSR1, EFCAB11, EXOSC6, AK9, BBOF1, SYAP1, ZNF382, PAAF1, ZBTB8B, CYP20A1, STPG1, ZNF273, NUBPL, DNAAF1, MCF2L2, VASH2, GIGYF2, GLB1L3, GABPB2,
KIR3DX1, TADA2A, ZNF583, TRAPPC2, CABYR, MTO1, NUGGC, DYNC2I1, ZNF101, SLC25A33, HINFP, CCDC122, ZRSR2, DDX46, DNAL1, C15orf40, PRP4K, SGK3, MEMO1, HSPA4L, MORN3, IHO1, P2RX5-TAX1BP3, ARHGEF35, RNPC3,
ZBTB8A, DHFR2, GBP1P1, CRYZL1, PEX26, TSPAN10, ARHGAP8, CHST12, AC110926.4, SMARCC1, SNX22, PCBD2, PRRG4, POLR2J3, SCRG1, ZNF396, RP11-307A17.2, KCNJ5, MAGI1, WDR31, AC019109.1, ZFP42, RSBN1L, CSPP1, MEFV,
WHAMM, HELB, CEBPZOS, SLTM, ZNF329, ZMYND8, VPS53, MTA3, RNFT2, ZNF302, NANOG, RPL32P3, RPS6KA5, PCDHB1, GCNA, PRRG3, TMEM161B, GPAA1P2, C17orf75, PRXL2C, CEP104, KIF6, METTL2B, ZNF431, DCDC1,
KIAA1958, ZNF7, AAK1, ZNF527, RP11-111M22.2, NSRP1, CYP1A2, XPNPEP3, CDHR4, SRGAP1, GEMIN6, TNFRSF9, LRCH3, C2CD3, ZNF430, ANKUB1, ZNF674, PTPN2, HCAR1, LRRFIP1, HEBP2, ZDHHC24, FAM133B, PLA2G2C, FRMPD1,
CLIP1, C3orf62, CCDC191, RFC1, ZNF665, RHEX, KCNG4, RP11-10O17.1, CTD-2026D20.3, DNAH5, ANKRD36B, MPHOSPH8, TSLIG3C, COX18, YTHDC1, ARB2A, AFG2A, CEP76, KLB, HMGB1P5, CICP27, SLC26A8, ARL17B, FHAD1, ZNF774,
RSRC2, FBXO36, BTBD7P1, SCAND2P, ERICH1, ATXN2, OR7D2, PIGX, DRC9, ZNF234, TUBD1, ANKRD18A, SVIP, MCPH1, RP11-566K19.12, SPAG1, PRRC2C, MT-ND3, ZKSCAN3, EIF5B, ZNF567, SLC4A8, AK7, FBXW10, ZNF321P,
BDP1, TMEM116, DYNC1I2, HMGB1P39, CREG2, ERC2, MAS1, ARMC3, MT-ND4L, CAPS, ZC3H13, HNRNPA1P54, SPRYD4, CBX3, TSGA10, ASTN2, TMEM40, SRGAP3, TMEM213, ETFBKMT, WDR93, ZNF766, ZNF611, HINT3, ZNF566,
EIF3J, ENKUR, MLANA, OTUD7B, TRIM73, CACNG8, FAM110D, LIN52, MMACHC, HOATZ, RPS20P22, SNX29P2, NOM1, TMEM156, STMND1, SDCCAG8, RBM22P2, MTCO2P22, TANGO2, RP11-229P13.2, DRC1, NMNAT1, POLR1C, AP4S1, HYKK,
OMG, DISP2, GFOD2, SHTN1, DNAH2, STRIP2, CFAP276, CXorf38, MYO15A, TBCCD1, GMEB1, FUT1, DDX25, ZBBX, SGO2, POLN, OR7E94P, CMTM7, PLIN5, ATP1A4, CA5B, METAP2, MAP3K13, MGC2752, CCR4

Transcription factor: ZNF791 (zinc finger protein 791)
